# ZNF728 (zinc finger protein 728)

Organism: Homo sapiens
Source: ChEA3 tissue library, retina
Content: genes co-expressed with the factor in samples of this tissue

Co-expressed genes (300):
ZNF208, RP11-963H1.1, TMEM225, GPLD1, ZPLD1, RP11-315O8.1, LHX8, ZNF560, OR10G7, ZNF676, AC004920.2, OR10G9, FAM135B, CD200R1, ASS1P6, OR6M3P, RP11-438F14.10, ZNF578, ATP5PBP7, ZNF625, F8, PAH, RPS17P11, CLIC5, WDR49,
TPRX1, MTRNR2L13, BNIP3P30, GUSBP12, BNIP3P36, ST6GALNAC5, RP11-574M7.2, FLT1, CHST9, TPH1, SMC4P1, SPRR2F, ZNF723, TAC3, TFF1, AP1B1P2, RP11-249C24.12, C2orf69P1, RP11-1180F24.3, RAC1P9, RP11-352B15.5, ZNF680P1, OR4D5, RP1-91J24.1, RP11-304C16.3,
TUBB4BP7, CTD-2325K12.1, RP11-304C16.2, GLRXP1, AC079305.5, NDUFB4P3, ATP5F1BP1, ZNF729, USP17L1, OTOGL, ITM2A, OR5M10, VDAC1P10, ZNF257, LIN28AP2, SPATA31E1, GIMAP6, VWF, RP11-451J24.1, RP6-29D12.3, CCNQP2, AC009313.2, POTEJ, CLEC5A, INSR,
KRTAP29-1, RP11-543E8.2, RPS15AP9, RAD23BP2, PAICSP2, RPL7P5, NMUR2, CYP19A1, RP11-329A14.2, RP11-313J2.1, RP3-406A7.1, RPL34P33, RPS15AP25, LARP7P3, OR10G5P, MTND4LP21, AF165138.7, PGAM1P2, CYCSP48, GVINP1, CD93, RP11-524L6.2, RP11-392C20.1, TRAJ5, CARM1LP,
AC104076.2, MRPL15P1, ZNF366, RPS23P7, RP11-359P18.6, HLA-DRB1, BRWD1P1, RP11-759L5.2, PPEF1, ADGRF5, TRPC5OS, OR2T5, OR10S1, VN1R76P, USP17L24, USP17L25, USP17L26, HSBP1P2, CTD-3093M3.1, RP11-28P17.3, AC068042.1, AC092573.2, ARL2BPP2, RNASE3, KCNJ2,
SNRPGP8, GIMAP7, LPGAT1, DRD3, PGBD4P2, OR2K2, AC006445.6, OR7E85P, HNRNPA1P64, HNRNPA1P74, TMEM247, BIRC8, ZNF124, SIGLEC26P, MTND4P21, OR4A42P, GLULP4, MYCT1, OR1J2, RP11-25D10.2, ANGPT2, IGLVIV-53, RP1-232L22__A.1, TOMM20P2, BMP10,
TRIM53BP, FCGR2C, RP11-707M1.9, RP11-672L10.5, CMPK2, OR1A2, CTB-47B8.4, RP11-25J3.2, OR52B2, PPIL1P1, GIMAP4, CDH5, RP11-683L23.6, SLC52A3, XTBD1P1, ZFYVE9P1, RPSAP28, TP53TG3C, RP11-26F2.2, ACTR3BP2, RP11-597A11.3, RPL23AP28, ZNF99, BCL9P1, DNAJB8,
NELL1, C1DP2, AC068137.13, OR7E109P, RP11-25D10.1, AC011155.1, AC005477.1, OR6C3, RP11-360K13.2, OR2AM1P, TRBV7-8, RBKS, TRIM34, RP11-75N20.2, TRAV22, OR1L3, OR4Q1P, RP11-962G15.2, FAM197Y6, RP11-157L3.3, RP11-408E5.4, PRSS59P, DAZ4, SAGE3P, RP11-345I18.6,
FAM170B, C1QBPP1, MTCO3P28, TSPY4, RP11-113D19.9, MTND2P2, RPL23P11, OR11K2P, OR52M2P, OR14J1, OR5M11, AC108039.1, OR8G1, OFD1P11Y, RP11-56P9.11, OR5D17P, SLC4A1APP2, REREP2Y, RP11-32D4.1, TRAV26-2, OR56A3, OR51F2, RP11-170L3.6, IGHV7-40, SDCCAG8,
OR52X1P, RP11-61D1.2, PTCD2P1, RBMY2EP, CH17-60O17.6, AC010154.2, RP11-322A17.3, SLC25A15P1, RP11-185H22.1, HSPA8P17, OR5B17, GAPDHP50, KB-1205A7.1, KIR2DP1, AC016991.1, RP11-793L10.1, RP11-44F14.4, RP11-335L23.2, RP1-152L7.9, AC006326.3, OR11H1, OR4R1P, TRAJ59, ELL2P2, IGLV4-3,
ATP6V1E1P1, RP11-101P17.14, OR8K3, BPIFB6, RPL34P26, GS1-54N10.1, OR10Z1, SIRPD, PRPF38AP1, OR5BJ1P, OR4A40P, CLUHP1, OR7G2, CDY1B, RBMY3AP, ZNF736P5Y, RP6-29D12.2, OR7A1P, AC005255.5, AC092170.1, OR11H3P, OR8D1, OR52B4, CTC-436K13.4, MTND1P24,
HMGB1P30, OR51F4P, OR52R1, RP11-362I1.2, RPL18AP17, DEFA7P, IGHVII-22-1, RP11-790I12.3, RP11-829H16.1, RP11-669M2.2, CYB5AP5, KIR3DS1, IGKV2D-14, HSD3BP2, OR8U8, IGHVII-65-1, AHCYP3, OR7G1, IGHVII-31-1, TP53TG3E, OR4A44P, SERPINA7P1, CT45A5, CDY15P, MED6P1
